fgf4
Homo sapiens, Harmonizome dataset GeneRIF Biological Term Annotations

fibroblast growth factor 4. The protein encoded by this gene is a member of the fibroblast growth factor (FGF) family. FGF family members possess broad mitogenic and cell survival activities and are involved in a variety of biological processes including embryonic development, cell growth, morphogenesis, tissue repair, tumor growth and invasion. This gene was identified by its oncogenic transforming activity. This gene and FGF3, another oncogenic growth factor, are located closely on chromosome 11. Co-amplification of both genes was found in various kinds of human tumors. Studies on the mouse homolog suggested a function in bone morphogenesis and limb development through the sonic hedgehog (SHH) signaling pathway. [provided by RefSeq, Jul 2008] (NCBI Entrez Gene Database, 2249)

Set type: biological term
Association: gene-biological term associations from literature-supported statements describing functions of genes
Measurement: association by literature curation

Genes (11):
EGF FGF2 FGF3 FGF4 FGFR2 KDM7A MYEOV PARP1 POU5F1 SOX2 TGFB1
